Gm7609
Mus musculus, miEAA, miRTarBase mature

microRNAs (7):
- mmu-miR-1894-5p
- mmu-miR-1949
- mmu-miR-328-3p
- mmu-miR-331-3p
- mmu-miR-486a-5p
- mmu-miR-486b-5p
- mmu-miR-693-5p
